# NCI-H196

Organism: Homo sapiens
Source: Harmonizome dataset Klijn et al., Nat. Biotechnol., 2015 Cell Line Gene Mutation Profiles
Set type: cell line
Association: gene-cell line associations by mutation of gene in cell line
Measurement: single nucleotide polymorphism by microarray

Small cell lung cancer cell line. (BRENDA Tissue and Enzyme Source Ontology, BTO_0003027)

Genes (181):
AACS, AARS1, ADAMTSL1, ADGRB2, AGPS, AHRR, ALS2, ANAPC5, AP3D1, APBB1IP, ARID1A, ARID5B, ARMCX5-GPRASP2, C1QL4, C8orf58, CCDC15, CCDC6, CCNL1, CCT7, CDK13, CDON, CEP290, CEP72, CEP97, CFB,
CHD8, CLASP1, CNOT12, COL11A1, COL12A1, COL1A2, COL3A1, CORO2A, CPQ, CRIM1, CSDE1, CSNK1G1, CTC1, CTTN, CYBRD1, DCAF10, DHX15, DHX8, DMXL1, DNPH1, DTX3L, DYNC1LI1, DYRK1B, E2F4, E2F7,
ELOB, EMILIN1, EP400, EPB41L5, EXOC6, FAM234A, FBXW2, GLIS1, GPI, GPRASP2, HERC5, HES6, HGSNAT, HIVEP3, HTT, INTS14, ITPKB, JPH2, JUP, KCNQ5, KCNT2, KMT2D, KRT80, LARP1B, LDAH,
LIME1, LOXL2, LRCH3, LUM, MDN1, MGAT1, MKI67, MMP17, MON1B, MTO1, MUM1, MYO7B, NACAD, NECAB3, NOTCH3, NPAS3, NPHP4, NPR1, NSD3, NUP98, OBI1, OTUD3, PCDHB13, PDCD6IP, PFN2,
PGBD2, PIGM, PIK3C2B, PLAA, PLXNA1, PLXNC1, POGZ, POLG, POLL, POMGNT2, PPARG, PPIL1, PPIP5K2, PPM1A, PRKCD, PRPSAP1, PTCD3, PURB, R3HCC1L, RABGAP1L, RAI1, RB1, RSRC1, SAYSD1, SEC24D,
SEC63, SEL1L3, SEMA4C, SETD1B, SETDB1, SGCB, SIX1, SKI, SLC9A9, STAT1, STAT5A, STMND1, STON2, SUMF2, SYTL3, TANC1, TAOK1, TDO2, TENT4A, TENT4B, TGFBR3, TMEM87B, TONSL, TP53, TRAF2,
TRAF7, TRIM56, TRMT10B, TSLIG3B, TTC3, TYMP, UBIAD1, UBXN1, UPF3B, USF3, USP14, USP34, WDR37, WDR74, WRN, XAB2, YWHAE, ZBTB39, ZEB1, ZFHX4, ZFYVE26, ZHX1, ZMYM2, ZNF184, ZNF318,
ZNF345, ZNF365, ZNF438, ZNF721, ZNF773, ZNF827
